PMC9000999-Table1.DOCX-0-AKT2 AKT2
Homo sapiens, Enrichr library Rummagene kinases

Study: PMC9000999
Set type: gene sets mined from supplementary tables of open-access papers
Resource: https://rummagene.com/

Genes (22):
- KMT2D (lysine methyltransferase 2D)
- MSH6 (mutS homolog 6)
- BMP7 (bone morphogenetic protein 7)
- TP53 (tumor protein p53)
- SH2B3 (SH2B adaptor protein 3)
- SRCAP (Snf2 related CREBBP activator protein)
- VEGFC (vascular endothelial growth factor C)
- PRKDC (protein kinase, DNA-activated, catalytic subunit)
- ID3 (inhibitor of DNA binding 3)
- DHX30 (DExH-box helicase 30)
- CRLF2 (cytokine receptor like factor 2)
- JAK2 (Janus kinase 2)
- PDGFRA (platelet derived growth factor receptor alpha)
- CDKN1B (cyclin dependent kinase inhibitor 1B)
- CYP2C19 (cytochrome P450 family 2 subfamily C member 19)
- TENT5C (terminal nucleotidyltransferase 5C)
- CYP2C18 (cytochrome P450 family 2 subfamily C member 18)
- GATA2 (GATA binding protein 2)
- STAT5B (signal transducer and activator of transcription 5B)
- NR3C1 (nuclear receptor subfamily 3 group C member 1)
- CYP2C9 (cytochrome P450 family 2 subfamily C member 9)
- ATRX (ATRX chromatin remodeler)
